Organism: Homo sapiens
Source: ChEA3 tissue library, muscle
Content: genes co-expressed with the factor in samples of this tissue

Co-expressed genes (300):
ZNF324 CDK12 CTDP1 PCNX3 PHRF1 TRIM11 XPO6 TCF20 TMPPE SCAP RNF40 PRRC2C SLC25A39P1 BRPF1 AP3D1 RBM15B DCDC2B ALG12 SPATA2L KIF7 MFHAS1 QRFP SEC16A LEMD2 MYO9B
SBNO2 MTA2 DGKQ GAK SAMD4B AP2A2 PDXK IFT140 ARHGEF18 KLC1 TXLNA AMBRA1 BRD1 YLPM1 SBF1 CEP170B OSBPL5 TTPAL CABIN1 SCAF4 LMF1 APC2 ATP13A1 C1orf159 PIP4K2A
MAML1 PGS1 ACTL10 TAOK2 PRR14L PIEZO1 BAIAP2 GATAD2A ZNF646 CAPN15 MFSD12 FOXP1 CEP164 SPECC1L DIDO1 POGK PLXNB2 AP5Z1 LRRC41 HMGXB3 TLN1 SMG6 KLHL42 XPC NFKBID
TNRC18 NPC1 SF3B2 AEN TPGS2 ZNF503 MED15 TPGS1 XKR6 RECQL5 IGF1R SNX32 STRADA FASN ERC1 SIN3A HMG20B DVL2 RP11-792A8.3 PIGG TBC1D10A SUPT6H GCNT7 CDC42BPB BAZ1B
TYK2 CBX4 DCAKD NOTCH2 ANKS6 FLNA RANGAP1 PHLDB3 NOTCH2NLA CYBC1 SARM1 TRRAP BOD1L1 KCTD10 RP11-589M4.4 PRKDC ARHGEF10 HCFC1 RBMS1 EME2 EIF2AK4 PSMD10P1 CLPTM1L DRC2 OGFR
GTF3C1 TTC28 INF2 BCR TBL1X RNF216 DCTN1 PTPRS KATNIP PI4KA SMARCA4 PHF12 SMG9 FAM120B MTCL2 KLHL36 NUP214 RP11-822E23.6 GMIP AP5B1 EHMT2 RP11-101O6.2 CBX6 PROSER2 CCDC102A
CERK SPTAN1 FBF1 FBXL14 ANKFY1 GPSM1 RPS20P31 FDXR RP11-315D16.2 RP11-317B17.4 MACROH2A1 EP400 TRIO METRNL NADK SLC35B4 CNNM2 EP300 SLC38A10 RBPMS CNOT1 HMGN1P2 SAP130 EGLN2 SLC25A1
RAP2B IP6K1 LPCAT1 MIEF1 ZNF837 NUTM2G MAST3 TMEM33 ZNF282 TRIM27 ABL1 KMT2A AARS2 PIGQ ZBED4 GTPBP1 REPS1 DNAJC5 CCDC78 ZNF767P ANKRD30BL PLSCR2 ZNF852 AL049758.2 RBM10
PALM2AKAP2 MOB3A FCHSD1 NLE1 POLHP1 TCF7 HEATR1 ARHGEF11 FP325331.1 YARS1 SESN2 FZR1 RP11-216M21.1 CLK2 ZFP64 LMAN2 RP11-677M14.6 SRCAP HNRNPU KDM5C ZC3H7B ADGB USP42 MAPK6P3 RP11-568G11.4
DLG5 DYNC1H1 KLHL9 FRMD8 RAVER1 PEDS1 ADNP2 PUSL1 TBC1D16 ENO1P3 PRXL2B UPF1 NFKB1 ATXN2 TKT NISCH CAPRIN1 MZF1 INPP5E CRTC3 RFT1 IQCE ANKRD13D TRAPPC10 CTBP2
AHNAK2 NSMF CAND1 ZNF609 FARP2 SHB LRP11 PFKL STXBP1 TLE3 CMIP CORO1B KIFC3 ACBD6 DZIP1L MYO10 LDLR MTCYBP14 TYSND1 RPS2P44 SLC23A2 CBL ZSWIM6 TCOF1 MEN1
DBNL PPP6R1 ASB6 FAT1 URB1 HGS SPRING1 NCDN DOCK5 MORN1 AMDHD2 SHISA5 B3GNT9 TBC1D9B TJP1 RRP1B SH3BP4 CDAN1 DGCR2 RFWD3 NOS1AP RP11-95J11.1 DMXL2 HS3ST3A1 RP11-201O14.1

Transcription factor: ZNF746 (zinc finger protein 746)
